Organism: Homo sapiens
Source: Harmonizome dataset GO Cellular Component Annotations 2023
Set type: cellular component
Association: gene-cellular component associations from curated gene annotations
Measurement: association by literature curation

Genes (13):
- CFDP1 (chromatin remodeling protein CFDP1)
- RUVBL1 (RuvB like AAA ATPase 1)
- ING3 (inhibitor of growth family member 3)
- ACTR6 (actin related protein 6)
- ANP32E (acidic nuclear phosphoprotein 32 family member E)
- EP400 (E1A binding protein p400)
- TRRAP (transformation/transcription domain associated protein)
- SRCAP (Snf2 related CREBBP activator protein)
- BRD8 (bromodomain containing 8)
- ZNHIT1 (zinc finger HIT-type containing 1)
- DMAP1 (DNA methyltransferase 1 associated protein 1)
- KAT5 (lysine acetyltransferase 5)
- RUVBL2 (RuvB like AAA ATPase 2)

Gene list: Swr1 complex
A multisubunit protein complex that is involved in chromatin remodeling. It is required for the incorporation of the histone variant H2AZ into chromatin. In S. cerevisiae, the complex contains Swr1p, a Swi2/Snf2-related ATPase, and 12 additional subunits. (Gene Ontology, GO_0000812)
Link: http://amigo.geneontology.org/amigo/term/GO:0000812
